Organism: Homo sapiens
Source: ChEA3 tissue library, osteoblast
Content: genes co-expressed with the factor in samples of this tissue

Co-expressed genes (300):
MLLT1, ATOH8, RARG, CIC, CTDSP1, TSHZ1, SMAD9, GSE1, NFIC, SMAD6, SCMH1, SLCO3A1, UBTF, SSBP3, IRS1, BOC, USP51, KAZALD1, CALHM2, PCOLCE, TRERF1, PDZRN3, NFIX, PTPRU, JRK,
TUB, ISM1, TRPV4, SAMD1, EYA2, ZBED1, SVIL2P, GTF2IRD1, FAIM2, CTDSP2, PTGR3, DIRAS1, GREM2, MRGPRF, GLI3, BCL9L, SMARCA2, ISLR, FGD1, TLN2, DCHS1, SRCAP, CISH, COL6A2, PHF2,
SCARA3, CLMP, KAT6A, PCDHGC3, ID2, HS3ST3B1, CAT, FAM53B, MAGEH1, KIF7, KLF13, ZCCHC24, NDN, HCFC1, ZMIZ1, FGFRL1, HDAC5, CREBBP, PRX, BRD3, ADAMTS1, DNAJC14, TULP3, ZBTB45, BTBD2,
IGFBP4, UNC119B, TSKU, CYREN, RP11-903H12.5, CXCL12, ARID1B, SLC9A9, TWIST1, ST6GALNAC4, NAB2, SLC66A2, FLRT1, PCTP, ANG, JDP2, XKR8, IL1R1, ZC3H4, SOCS3, OSR1, FZD1, OLFML3, ZNF575, SETD1B,
TOB2, FOSL2, CCDC97, DIRAS3, TLE3, ADCY3, MBNL3, RCC1L, VASN, SEPTIN9, LSM14B, METRNL, ERLIN1, PRR12, SNX33, HTRA3, CTBP2, SCN1B, NPRL3, AARS1, TMEM119, FAM110B, PPP1R9B, ALDH3B1, LDB2,
TMEM200B, XXBAC-B562F10.11, NPHP4, CARM1, OSBPL5, SLC35E2B, CNOT12, BDKRB2, AC002310.11, SIRPA, SYNE3, B4GALT2, PDE4A, H6PD, MON1B, HS6ST1, RNF24, RPS10P20, MTR, CABIN1, FAAP100, ABL1, B3GNT8, SLC9A8, GPR161,
ANKRD65, KREMEN1, KIAA1614, CNPY4, LMO4, NTNG1, GAA, TAF6, UNKL, A4GALT, CENPBD2P, PTGER2, TRRAP, EFS, IFITM2, RAB42, LPCAT1, SCAMP2, DGCR2, SLIT2, LRP1, CTC-435M10.3, SYT6, THRA, HHIPL2,
GPR153, HMGA1P8, TMEM100, HNRNPA0, PIGT, NID1, ATG9A, HIRA, SPNS2, INO80, GRAMD4, C1R, PARM1, ELL2, UPF1, RARA, CLSTN1, CTD-2207O23.10, TMEM250, GRIA1, UBE3B, DNAJB2, GLYR1, ZBTB7A, RALGPS2,
SLC7A8, MAPK7, COL6A3, CDC20P1, BRCC3P1, CCDC92, RUSF1, GLIS3, COL6A1, SPATA2, WEE1, CRISPLD2, ATP8B2, LSP1, SIMC1, NFIL3, PLPP3, ZC3H3, TNFAIP3, CTCF, ADCY7, FASTK, CTDSPL, SERPING1, SLC61A1,
SHANK2, EEF2K, CEND1, ADAMTSL4, B3GNT9, ZNF213, MFHAS1, RPTOR, RAB3IL1, PIK3R1, DLG5, GDPD5, PLXNC1, THRAP3, HNRNPUL2-BSCL2, C14orf132, KCNS3, RBM15B, MRC2, FAM78B, HNRNPUL1, IFNWP19, BAHCC1, IRX5, SEMA4C,
ST3GAL1, TBL1X, CLIP2, TEX36, JMJD8, CCDC184, TAPBPL, XPNPEP2, RP11-603B24.2, SLC39A1, TSSK6, FSCN1, SNCAIP, FAM20C, PCSK1, GPR88, ZFP64, DPT, SNAPC2, SLC10A3, ZCCHC14, MMP2, NUMA1, TNRC18, DENND4B,
PCDHGC5, FBXL14, PTER, ZNF710, MOB3A, WNT11, CFD, AGFG2, POU6F1, PTGES, EHD3, PRKCSH, SH3GL1, CMIP, PTN, ID3, CAMKK2, SEMA3B, VAV2, PXK, GNG2, SGCE, KAT6B, CCBE1, LMNA

Transcription factor: RXRA (retinoid X receptor alpha)
